Organism: Saccharomyces cerevisiae S288C
Source: Gene Ontology annotations
Aspect: molecular function
Evidence codes: IEA electronic annotation; IPI physical interaction

Genes annotated directly (4):
- STE5 (Ste5p): enables, IPI with STE4 (has input STE4) PMID:7667635
- STE18 (Ste18p): enables, IPI with STE4 (has input STE4) PMID:8417317; IPI with STE4 (has input STE4) PMID:8649369; IEA
- RHO1 (Rho family GTPase RHO1): enables, IPI with STE4 (has input STE4) PMID:12660244
- GPA1 (guanine nucleotide-binding protein subunit alpha): enables, IPI with STE4 (has input STE4) PMID:8417317

GO term: G-protein beta-subunit binding
Binding to a G-protein beta subunit.
Identifier: GO:0031681
Synonyms: G-beta protein subunit binding
Parent terms: is a protein binding
